Organism: Drosophila melanogaster
Source: Alliance of Genome Resources curated wild-type expression

Genes expressed here (3):
- DIP-zeta (Dpr-interacting protein zeta): (adult stage, in situ reporter) PMID:30467080
- ey (eyeless): (adult stage, in situ reporter) PMID:18403201
- VGlut (Vesicular glutamate transporter): (adult stage, in situ reporter) PMID:21573163

Structure: proximal medullary amacrine neuron Pm2
Proximal medullary wide-field amacrine neuron that projects along M7 and branches extensively at the M7/M8 boundary with each branch projecting into medulla layer M9 where it forms an arbor with mixed bleb-type and fine terminals (Morante and Desplan, 2008; Fischbach and Dittrich, 1989).
Identifier: FBbt:00003835
Synonyms: Pm2
Parent terms: is a proximal medullary amacrine neuron; is a anterior ectoderm derivative; is a Notch OFF hemilineage secondary neuron; is a optic lobe wide-field columnar neuron
